Organism: Homo sapiens
Source: ChEA3 tissue library, breast
Content: genes co-expressed with the factor in samples of this tissue

Co-expressed genes (300):
ZNF157, CTD-2122P11.1, RP11-347C12.3, HOGA1, CFL1P1, RP11-386I23.1, SDHAF4, PRR19, RP11-321E2.7, TSGA13, CTB-159G17.3, PABPC1P11, ANKS4B, MDH1B, RP4-614C10.3, RP11-566K19.12, RP11-428G5.7, FAM74A4, TPTE2P6, GTF2IP11, BCL2L15, PDE6A, SPIB, CTSLP8, AMD1P4,
ANKUB1, MYCBPAP, KIN, CNDP1, ZNF208, DNAI4, SPATA6L, CH17-13I23.1, PRSS27, CDH15, ZIK1P1, FBXO48, RP11-321E2.8, CD28, EPS15P1, ZNF774, TLCD2, RP11-644F5.10, INPP5B, SULT1C4, PNLIPP1, CTSLP2, CCDC158, CLLU1, GEMIN6,
MAST1, CICP27, SSX8P, PACRG, PTGR2, RP11-15G8.1, GPR173, WNT9B, ANKK1, IL15, RP11-762H8.2, RP11-989E6.13, MDS2, RP1-303A1.1, ZNF876P, AC025335.1, CROCCP3, PAPLN, RPL3L, NKAP, MAP2K6, NBPF7P, ZNF566, UBE2Q2P2, AC012078.2,
RP11-480I12.9, RP11-704M14.2, CR769776.3, RP11-510P12.1, SUCLG2P4, TRUB2, RP11-402L1.12, RP11-805L22.2, INSL3, CLBA1, ST18, ZNF844, HSH2D, SLC25A34, RP6-166C19.22, SLC9B1P4, OR4T1P, MTND1P10, RP5-859I17.3, RP1-321E8.4, IGLV3-2, CSDC2, BMP10, RP11-505K1.1, FER1L6,
OR4R2P, RP11-9J18.1, FAM166AP6, CTB-23I7.3, AMHR2, AC092718.1, CUX2P1, IGLVIV-66-1, PDILT, RP11-466J24.1, ZNF843, SEPTIN14P19, C2orf92, RPL35AP32, CRIPTO, EEF1GP3, RP5-1046G13.2, OR1E2, NLRP12, GMCL2, ZNF726, AC062022.1, DNAJC28, RP11-592H6.3, AC005178.1,
RP11-56P9.10, RP11-185H22.1, ADAD1P2, CCDC127, RPSAP67, SLC20A1P3, CCDC38, PRAMEF35P, IGLVV-66, OR6K5P, ADH5P2, FXYD6P3, RP11-222O23.1, SNX29P2, CDRT15P2, RP11-70K10.2, SLC17A6, GS1-541M1.2, SLC20A1P2, TIMM9P3, CTD-2342I9.1, RP11-265D19.8, OR2J1, AC096582.8, NTRK3,
RP11-23J9.3, RP11-674E16.1, RP11-758M4.3, AC079395.1, UBTFL7, OR4R1P, CICP20, NDUFB4P9, FABP5P6, ZNF402P, AGBL1, OR2L9P, SIGLEC31P, UGT1A11P, RP1-249C1.1, RP11-307N16.7, RPL7P49, CYCSP23, LYPLA2P3, RPL12P14, CHST13, RP11-155N3.4, RP4-555N2.4, AC011998.2, TRPC6P1,
CICP1, RP1-263J7.2, CTAGE16P, RP1-172N19.1, AC073135.8, CICP6, CDC50CP, IGKV1OR2-11, IGKV1OR2-9, ZNF674, SLC5A10, RP11-156F23.2, TERF2, B3GALNT1P1, SF3A3P2, AC114755.3, RP5-905H7.10, HSPE1P10, AC006390.4, KCNH3, RP3-344J20.3, PHB1P20, CTD-2022H16.1, MTND3P2, RP13-77O11.11,
FAM3B, RP11-513D4.1, ZC3H10, FAM90A16, AC018442.1, HOXB13, CCNB3P1, CTD-2108O9.4, RP6-149D17.1, CSF2RA, OR10Q1, AC005741.2, CCDC141, RP11-313C15.2, RP11-81M19.3, OR7D2, MRPS16P1, AC004129.7, AC009238.6, HMGN1P15, SRGNP1, SLC68A1, RP11-529A4.7, ZNF835, GCNA,
IMP3P2, RP11-790J24.2, CLDN34, KCNB2, ARHGAP23P1, NTAN1P3, PHB1P7, MTHFD2P5, BTF3P15, ZNF200, KRT19P2, ZNF556, SPMIP8, MTCO1P25, ABI3, SLC9B1P3, HYKK, WBP2P1, RP11-231E6.3, KRTAP9-6, PDE1B, ODF4, OPRD1, IRGQ, TMCC1P1,
EXD3, OR4D10, CCR4, PRAMEF30P, RP11-266L9.1, APOBEC3D, RP11-399F4.1, RP11-583F24.7, IL25, WDR31, RP11-776A13.2, RP11-403I13.10, ANKRD45, KRTAP5-11, HSPA8P13, IRAK1BP1, RP11-440D17.1, RP11-796L2.1, RNF125, PRPH2, SRPK2P1, RP11-766F14.2, ELOCP33, MROH2A, NOL4,
CTD-3105H18.14, DOCK8-AS1, DRAXIN, SLC9A3P2, IGHVII-43-1D, AL354828.2, RP11-723O4.6, GRM7, TMEM130, AC005730.2, RPL12P31, LYPD6B, RP11-528A4.3, DZANK1, RP4-799G3.2, BNIP3P28, CTD-2060F24.1, LRRC27, RP3-382I10.3, RP11-19J5.1, AP000867.14, OR5K4, METTL6, RPP14, FAM161A

Transcription factor: PRDM14 (PR/SET domain 14)
